Organism: Homo sapiens
Source: Harmonizome dataset HMDB Metabolites of Enzymes
Set type: metabolite
Association: protein-metabolite associations by manual literature curation
Measurement: association by literature curation

Genes (42):
PLSCR1, PLD2, PEBP1, ATP8B2, PLA2G4B, ATP8B1, PLA2G2F, ATP10D, PEMT, PLA2G10, PLA2G1B, ATP8B3, CEPT1, ATP11C, PLA2G6, PLD4, ABHD4, PLSCR3, PLA2G2E, SELENOI, PLA2G4A, PLA2G2D, ATP8A1, PLSCR5, ATP10A,
PLSCR4, ATP11A, PLSCR2, PLA2G5, PLA2G3, PLTP, ATP8A2, ATP10B, PLA2G12B, PEBP4, ATP8B4, PLD1, PISD, NAPEPLD, ATP11B, ATP9A, PLD3

Gene list: PE(20:4(5Z,8Z,11Z,14Z)/18:4(6Z,9Z,12Z,15Z))
Link: http://www.hmdb.ca/metabolites/HMDB09393
